Organism: Homo sapiens
Source: Enrichr library Rummagene kinases
Set type: gene sets mined from supplementary tables of open-access papers
Resource: https://rummagene.com/

Genes (20):
BRCA1, CDK2, DDX17, DDX5, ELAVL1, FN1, GTF2I, HDAC1, HDAC2, HNRNPU, HSP90AA1, HSP90AA4P, IQGAP1, RAP1A, RPS6, SIRT1, SMARCE1, TSC2, UBC, YWHAQ

Gene list: PMC5485630-ijbsv13p0748s11.xls-Supplementray Table 11-2-Supplementary Table 11-2 Summary Of Hub-Nodes In PRKD3 Network PRKD3
Study: PMC5485630
